Organism: Bos taurus
Source: Gene Ontology annotations
Aspect: biological process
Evidence codes: IEA electronic annotation; ISS sequence or structural similarity

Genes annotated directly (3):
- UFL1 (UFM1 specific ligase 1): involved in, IEA; ISS
- CDK5RAP3 (CDK5 regulatory subunit associated protein 3): involved in, IEA
- DDRGK1 (DDRGK domain containing 1): involved in, IEA; ISS

GO term: positive regulation of reticulophagy
Any process that increases the frequency, rate or extent of reticulophagy.
Identifier: GO:0140501
Synonyms: positive regulation of autophagy of the endoplasmic reticulum; positive regulation of autophagy of the ER; positive regulation of endoplasmic reticulum autophagy; positive regulation of ER autophagy; positive regulation of ER-phagy
Parent terms: is a positive regulation of macroautophagy; is a regulation of reticulophagy
Regulates: positively regulates reticulophagy
